Disease: ovarian dysgenesis 3
Species: Xenopus tropicalis
Database: Alliance of Genome Resources disease annotations
Description: A 46 XX gonadal dysgenesis that has material basis in homozygous mutation in the PSMC3IP gene on chromosome 17q12-q21.
Identifier: DOID:0080495
Synonyms: ODG3
Parent terms: is a autosomal recessive disease; is a 46 XX gonadal dysgenesis
Evidence codes: IEA electronic annotation

Associated genes (1):
- psmc3ip (PSMC3 interacting protein): implicated via orthology, IEA based on PSMC3IP (Hsa)
